Organism: Schizosaccharomyces pombe
Source: Gene Ontology annotations
Aspect: cellular component
Evidence codes: IBA biological aspect of ancestor; IDA direct assay; IEA electronic annotation

Genes annotated directly (7):
- alp11 (tubulin-specific chaperone cofactor B): is active in, IBA
- alp14: colocalizes with, IBA
- dis1: colocalizes with, IBA
- klp2: is active in, IDA PMID:24039245; IDA (existence overlaps karyogamy involved in conjugation with cellular fusion) PMID:25869666
- klp6: located in, IEA
- mal3 (microtubule-binding protein Mal3): is active in, IDA PMID:22134091; IBA | located in, IEA
- tea4 (tip elongation aberrant protein Tea4): is active in, IDA PMID:15809031

Further genes annotated to more specific terms (8):
ssm4, alp7, tea2, rsp1, tea1, tip1, dli1, mcp1

GO term: microtubule plus-end
The growing (plus) end of a microtubule. In vitro, microtubules polymerize more quickly at the plus end than at the minus end. In vivo, microtubule growth occurs only at the plus end, and the plus end switches between periods of growth and shortening, a behavior known as dynamic instability.
Identifier: GO:0035371
Synonyms: growing microtubule plus end; microtubule plus end
Parent terms: is a microtubule end
Child terms with annotated genes: cytoplasmic microtubule plus-end (12)
